# Neuron, Ventral posterior hypothalamus (VPH)

Organism: Mus musculus
Source: CellMarker 2.0
Tissue: Ventral posterior hypothalamus (VPH)
Condition: normal

Marker genes (4):
- Elavl2 (ELAV like RNA binding protein 2): experiment (PMID 33119507)
- Snap25 (synaptosomal-associated protein 25): experiment (PMID 33119507)
- Syp (synaptophysin): experiment (PMID 33119507)
- Tubb3 (tubulin, beta 3 class III): experiment (PMID 33119507)

Cell Ontology: CL:0000540
Papers: Cellular taxonomy and spatial organization of the murine ventral posterior hypothalamus. eLife 2020 (PMID 33119507)
